# cardinal vein

Organism: Homo sapiens
Source: Harmonizome dataset TISSUES Text-mining Tissue Protein Expression Evidence Scores
Set type: tissue
Association: protein-tissue associations from automated text-mining of biomedical literature
Measurement: association by text-mining

Any of four longitudinal veins of the vertebrate embryo running anteriorly and posteriorly along each side of the spinal column with the pair on each side meeting at and discharging blood to the heart through the corresponding duct of Cuvier. (BRENDA Tissue and Enzyme Source Ontology, BTO_0004385)

Genes (106):
- SOX18 (SRY-box transcription factor 18)
- CCBE1 (collagen and calcium binding EGF domains 1)
- PROX1 (prospero homeobox 1)
- PDPN (podoplanin)
- CLEC1B (C-type lectin domain family 1 member B)
- LYVE1 (lymphatic vessel endothelial hyaluronan receptor 1)
- PINX1 (PIN2 (TERF1) interacting telomerase inhibitor 1)
- FLT4 (fms related receptor tyrosine kinase 4)
- PNMT (phenylethanolamine N-methyltransferase)
- VEGFC (vascular endothelial growth factor C)
- OSR1 (odd-skipped related transcription factor 1)
- EPHB4 (EPH receptor B4)
- EFNB2 (ephrin B2)
- FOXC2 (forkhead box C2)
- CDH5 (cadherin 5)
- PLXNA2 (plexin A2)
- NR2F2 (nuclear receptor subfamily 2 group F member 2)
- QRSL1 (glutaminyl-tRNA amidotransferase subunit QRSL1)
- AKAP5 (A-kinase anchoring protein 5)
- NRP2 (neuropilin 2)
- SEMA5A (semaphorin 5A)
- CMAS (cytidine monophosphate N-acetylneuraminic acid synthetase)
- RUNX1 (RUNX family transcription factor 1)
- NRP1 (neuropilin 1)
- CFHR1 (complement factor H related 1)
- FERMT3 (FERM domain containing kindlin 3)
- CORO1A (coronin 1A)
- CD164 (CD164 molecule)
- HOXB5 (homeobox B5)
- FOXH1 (forkhead box H1)
- DBH (dopamine beta-hydroxylase)
- EGFL7 (EGF like domain multiple 7)
- BHLHE41 (basic helix-loop-helix family member e41)
- BHLHE40 (basic helix-loop-helix family member e40)
- VEGFA (vascular endothelial growth factor A)
- SHF (Src homology 2 domain containing F)
- KDR (kinase insert domain receptor)
- PLXNA1 (plexin A1)
- GIPC1 (GIPC PDZ domain containing family member 1)
- ADCYAP1 (adenylate cyclase activating polypeptide 1)
- GATA2 (GATA binding protein 2)
- CYP26B1 (cytochrome P450 family 26 subfamily B member 1)
- EPHB1 (EPH receptor B1)
- NOTCH1 (notch receptor 1)
- DCT (dopachrome tautomerase)
- MEIS1 (Meis homeobox 1)
- RHOA (ras homolog family member A)
- RASGRP1 (RAS guanyl releasing protein 1)
- SEMA3F (semaphorin 3F)
- WNK1 (WNK lysine deficient protein kinase 1)
- STX8 (syntaxin 8)
- RAG1 (recombination activating 1)
- TRPC5 (transient receptor potential cation channel subfamily C member 5)
- PPP3CB (protein phosphatase 3 catalytic subunit beta)
- SHH (sonic hedgehog signaling molecule)
- CXADR (CXADR cell adhesion molecule)
- CYP26A1 (cytochrome P450 family 26 subfamily A member 1)
- SOX17 (SRY-box transcription factor 17)
- SYK (spleen associated tyrosine kinase)
- MPZ (myelin protein zero)
- CYP21A2 (cytochrome P450 family 21 subfamily A member 2)
- CTH (cystathionine gamma-lyase)
- PITX2 (paired like homeodomain 2)
- GJA5 (gap junction protein alpha 5)
- CHRD (chordin)
- EPHB2 (EPH receptor B2)
- CALCRL (calcitonin receptor like receptor)
- STC1 (stanniocalcin 1)
- NECTIN1 (nectin cell adhesion molecule 1)
- FDX1 (ferredoxin 1)
- EPHB3 (EPH receptor B3)
- TH (tyrosine hydroxylase)
- UTS2 (urotensin 2)
- UBE2K (ubiquitin conjugating enzyme E2 K)
- SMO (smoothened, frizzled class receptor)
- RUNX3 (RUNX family transcription factor 3)
- MEF2C (myocyte enhancer factor 2C)
- POMC (proopiomelanocortin)
- CFD (complement factor D)
- BMP4 (bone morphogenetic protein 4)
- NPPA (natriuretic peptide A)
- ASCL1 (achaete-scute family bHLH transcription factor 1)
- GUCY2C (guanylate cyclase 2C)
- NPR1 (natriuretic peptide receptor 1)
- B3GAT1 (beta-1,3-glucuronyltransferase 1)
- KNG1 (kininogen 1)
- FLT1 (fms related receptor tyrosine kinase 1)
- NFATC1 (nuclear factor of activated T cells 1)
- PIK3CA (phosphatidylinositol-4,5-bisphosphate 3-kinase catalytic subunit alpha)
- EDNRB (endothelin receptor type B)
- EDN3 (endothelin 3)
- MMP8 (matrix metallopeptidase 8)
- NPPB (natriuretic peptide B)
- OXTR (oxytocin receptor)
- ANGPT1 (angiopoietin 1)
- SMAD4 (SMAD family member 4)
- MYLK (myosin light chain kinase)
- PON1 (paraoxonase 1)
- GAL (galanin and GMAP prepropeptide)
- RAG2 (recombination activating 2)
- CBS (cystathionine beta-synthase)
- PTCH1 (patched 1)
- MBTPS1 (membrane bound transcription factor peptidase, site 1)
- PYY (peptide YY)
- NOS3 (nitric oxide synthase 3)
- EDN1 (endothelin 1)
